O-linked glycan biosynthetic pathway
Homo sapiens, Rat Genome Database Pathway Ontology annotations

Those metabolic reactions involved in the synthesis of O-linked glycans. Sugars are serially added to a fully synthesized polypeptide chain. The initial step involves the transfer of N-acetylgalactosamine to the carboxy group of a serine or threonine. The location of the residue appears to be dictated by structure rather than amino acid signature.

Identifier: PW:0000194
Parent terms: is a glycan metabolic pathway
Evidence codes: IEA electronic annotation

Genes annotated directly: IEA from KEGG (76):
B3GLCT B3GNT6 B4GALT1 B4GALT2 B4GALT3 B4GALT5 C1GALT1 C1GALT1C1 CHST10 COLGALT1 COLGALT2 FUT4 FUT7 FUT9 GALNT1 GALNT10 GALNT11 GALNT12 GALNT13 GALNT14 GALNT15 GALNT16 GALNT17 GALNT18 GALNT2
GALNT3 GALNT4 GALNT5 GALNT6 GALNT7 GALNT8 GALNT9 GALNTL5 GALNTL6 GCNT1 GCNT3 GCNT4 GXYLT1 GXYLT2 LFNG MFNG MGAT5B OGT PLOD3 POFUT1 POFUT2 POGLUT1 POMGNT1 POMT1 POMT2
RFNG ST3GAL1 ST3GAL2 ST3GAL3 ST6GAL1 ST6GAL2 ST6GALNAC1 UGT1A1 UGT1A10 UGT1A3 UGT1A4 UGT1A5 UGT1A6 UGT1A7 UGT1A8 UGT1A9 UGT2A1 UGT2A2 UGT2A3 UGT2B10 UGT2B11 UGT2B15 UGT2B17 UGT2B28 UGT2B4
UGT2B7
